Transcription factor: IRX3 (iroquois homeobox 3)
Species: Homo sapiens
Database: ChEA3 tissue library, osteoblast
Content: genes co-expressed with the factor in samples of this tissue

Co-expressed genes (299):
COL10A1, IBSP, CCN6, CD74, DNM1P33, AL589743.1, FRMD7, DUXAP8, DUXAP9, RBM22P3, HLA-DRB1, MTRNR2L4, C3orf80, GAS7, SPP1, PLA2G5, MTRNR2L2, NBEAP3, HLA-DRA, ITPR3, RP11-496I2.5, HLA-DPA1, MCOLN3, FERD3L, NF1P4,
HLA-DRB5, SH3TC1, ENPP5, ILDR2, SLC49A3, CTD-2287O16.1, HLA-DRB7, ZNF365, APOL1, HOXC9, LCNL1, TNFSF18, GJB2, RP11-536C10.19, VDR, RP11-34P13.15, MED15P6, RPL36AP6, LA16C-60H5.7, RPS23P8, HLA-DRB8, DCDC2, RP11-927P21.4, ANKRD30BP1, SPAG17,
ETV1, CYP4F35P, CXADRP2, NF1P6, LLNLF-173C4.1, CPSF4, VAC14, DDO, SPRR2D, ANKRD20A5P, RP11-803A13.1, GOLM1, MED15P1, FLVCR2, RFX8, FAM157A, HLA-DPB1, EGFLAM, MXRA5Y, RP1-200G19.1, IL16, GSAP, AQP1, CLBA1, UPP1,
RP11-757O6.6, RP11-92C4.4, GLB1L3, KCNS1, AC114755.4, TBC1D2, RP11-703I16.3, MED15P7, INA, SNX18P26, RP11-96J15.2, IQCJ, FRG1GP, ZBTB7C, ANO5, MLPH, RP11-321E2.13, RP11-146E13.5, GLB1L, KCP, SUMO2P1, DMRTA2, HMGXB3, TMEM255B, RP11-536C10.10,
GLB1L2, TRIM54, SLC25A37, VCAM1, LRRC37A13P, SLC26A1, RP11-206L10.2, SLC14A1, ARHGAP27, AMDHD2, RHOT1P1, KCNK15, MROH1, RP11-440K22.1, GRAMD4P6, RP11-366M4.15, ARHGEF3, TRPV2, TNFRSF19, SLC22A15, CPNE7, SALL4, NAGLU, HEPH, KAAG1,
CH507-42P11.8, RP11-34P13.16, SMKR1, FRMD5, AP5Z1, AC104076.2, HHIPL1, RFPL4AP3, XAF1, RP11-310E22.6, BAALC, PTTG1IP, KLKB1, HSPA9, ABCC3, ENOSF1, SMYD3, CYCSP27, RBPJP5, RP5-1168A5.1, RP11-291L22.9, ICAM2, USP9YP19, RAB36, HECTD3,
NINJ2, CRYBG1, GBA1LP, RP1-241P17.4, GBA1, BMP8B, RP11-309L24.4, HLA-DRB3, GALNS, RPL21P6, HOXC8, RPL12P21, SLC20A1, TNC, OSBPL3, CCDC158, IFI30, PPFIBP1, AC024937.4, CARS2, RP11-21C4.4, CTD-2350C19.5, C2, RP11-147K6.2, RPSAP28,
ACP7, CLCN7, SERINC5, TAMALIN, GGCX, NRG1, AC255093.2, UAP1L1, DASS-397D15.5, HOXC5, AC009060.2, OOEP, GAS6, HOXA7, DYRK3, CDK20, SIRT7, STRIP2, SPTBN5, ANKMY1, PIP, BACE2, FLCN, LRRC15, HEXB,
RP11-429H5.1, RPLP0P11, PRCD, NLRC5, FAP, P2RX6, ROS1, AC009477.7, PTPN20, GTF2IP20, OGFOD2, USP32P3, ANKRD30B, FRG1DP, MAPKAPK3, CATSPERQ, FGF7P1, HLX, DOCK10, PGAM1P7, TRIM25, ZNF335, ANKS3, AC016582.2, CELSR1,
NBPF4, CTHRC1, MBD4, EGR2, ACCS, AOPEP, NTNG2, PRR7, MILR1, ANKRD20A8P, RBPJP7, DUX4L28, SUMO1P1, CARD9, WDR81, KLHL3, ADAMTS16, ARHGAP22, CTD-2311B13.10, ALPK1, AC136352.3, RP11-927P21.9, RP4-733B9.1, FLYWCH1, MYL5,
IQSEC2, CRYM, CCDC154, NAGPA, RFNG, AL355480.4, MT-ATP6, CNOT7P1, OR7E104P, RP11-182J1.11, RP11-589B3.7, RP11-666A1.4, HOXC4, CC2D1B, MMP2, F2RL1, PLEKHF1, HOXA1, UNC5B, SPATA20, ZNF727, ABHD16B, RP11-411B10.5, CTAGE4, DCSTAMP,
MAST2, DAZ4, PLXNA1, NPC1, NBPF6, RENBP, C1GALT1, TCF7, LFNG, NT5CP2, EME2, FTCDNL1, SPATA20P1, SLC31A2, ARMC9, DHX34, CEMP1, AP000859.4, ITPK1, AC090453.1, DZANK1, AC144568.4, HLA-DOA, CTLA4
